# Hypertension complicating pregnancy, childbirth, and the puerperium

Organism: Homo sapiens
Source: Enrichr library PheWeb 2019
Set type: genes mapped to variants associated with a trait
Resource: http://pheweb.sph.umich.edu/

Genes (28):
- STAM (signal transducing adaptor molecule)
- MROH1 (maestro heat like repeat family member 1)
- TENM1 (teneurin transmembrane protein 1)
- GATA3 (GATA binding protein 3)
- NCR2 (natural cytotoxicity triggering receptor 2)
- CDH13 (cadherin 13)
- NRP1 (neuropilin 1)
- TMPRSS2 (transmembrane serine protease 2)
- CSMD1 (CUB and Sushi multiple domains 1)
- PARD3B (par-3 family cell polarity regulator beta)
- SLC9A9 (solute carrier family 9 member A9)
- PTPRG (protein tyrosine phosphatase receptor type G)
- CRB2 (crumbs cell polarity complex component 2)
- GTF2IRD1 (GTF2I repeat domain containing 1)
- AUH (AU RNA binding methylglutaconyl-CoA hydratase)
- CAAP1 (caspase activity and apoptosis inhibitor 1)
- COBL (cordon-bleu WH2 repeat protein)
- BUD13 (BUD13 spliceosome associated protein)
- PAX1 (paired box 1)
- UBE3C (ubiquitin protein ligase E3C)
- MRM1 (mitochondrial rRNA methyltransferase 1)
- TMEM236 (transmembrane protein 236)
- SCRT1 (scratch family transcriptional repressor 1)
- ALCAM (activated leukocyte cell adhesion molecule)
- ARPP21 (cAMP regulated phosphoprotein 21)
- HIP1 (huntingtin interacting protein 1)
- TUSC1 (tumor suppressor candidate 1)
- ERC2 (ELKS/RAB6-interacting/CAST family member 2)
